# HP_ZOLLINGER_ELLISON_SYNDROME

Organism: Homo sapiens
Source: MSigDB 2026.2.Hs, Human Phenotype Ontology

Zollinger-Ellison syndrome. A condition in which there is increased production of gastrin by a gastrin-secreting tumor (usually located in the pancreas, duodenum, or abdominal lymph nodes) that stimulates the gastric mucosa to maximal activity, with consequent gastrointestinal mucosal ulceration. [https://orcid.org/0000-0002-0736-9199]

Members (7):
CDKN2B MEN1 ATRX YY1 PIEZO2 GCGR CDKN1B

Exact source: HP:0002044
